Organism: Gallus gallus
Source: Gene Ontology annotations
Aspect: biological process
Evidence codes: IBA biological aspect of ancestor; IEA electronic annotation

Genes annotated directly (3):
- GREM1 (gremlin 1, DAN family BMP antagonist): involved in, IEA
- RFLNA (refilin A): involved in, IBA
- RFLNB (refilin B): involved in, IBA

GO term: negative regulation of bone mineralization involved in bone maturation
Any process that stops, prevents or reduces the frequency, rate or extent of bone mineralization involved in bone maturation.
Identifier: GO:1900158
Synonyms: down regulation of bone mineralization involved in bone maturation; down-regulation of bone mineralization involved in bone maturation; downregulation of bone mineralization involved in bone maturation
Parent terms: is a negative regulation of bone mineralization
Regulates: negatively regulates bone mineralization involved in bone maturation
